GO term: glucan endo-1,3-beta-D-glucosidase activity
Species: Candida tropicalis MYA-3404
Database: Gene Ontology annotations
Description: Catalysis of the hydrolysis of (1->3)-beta-D-glucosidic linkages in (1->3)-beta-D-glucans.
Identifier: GO:0042973
Parent terms: is a beta-glucosidase activity
Aspect: molecular function
Evidence codes: IEA electronic annotation

Genes annotated directly (1):
- SUN41 (putative glucosidase): enables, IEA
